D-bifunctional protein deficiency
Mus musculus, Rat Genome Database disease ontology annotations

A peroxisomal disease characterized by, in severe cases, infantile-onset of hypotonia, seizures, and abnormal facial features with most dying before age 2 years that has material basis in homozygous or compound heterozygous mutation in the HSD17B4 gene on chromosome 5q2.

Identifier: DOID:0090031
Synonyms: 17-BETA-HYDROXYSTEROID DEHYDROGENASE IV DEFICIENCY; DBP deficiency; PBFE DEFICIENCY; peroxisomal bifunctional enzyme deficiency
Parent terms: is a 17-beta hydroxysteroid dehydrogenase 3 deficiency; is a peroxisomal disease
Evidence codes: IAGP association of genotype and phenotype; ISO sequence orthology

Genes annotated directly (2):
- Glb1 (galactosidase, beta 1): ISO from ClinVar PMID:10338095
- Hsd17b4 (hydroxysteroid (17-beta) dehydrogenase 4): IAGP from MouseDO; ISO from OMIM; ISO from ClinVar PMID:10400999; 1 more | severity, ISO PMID:16385454
